Organism: Homo sapiens
Source: ENCORI (starBase), predicted sites supported by Argonaute CLIP-seq

Targets (190):
ACVR1B AGPAT4 AHNAK2 AKAP12 AKAP13 AKAP9 ANK2 AP3M2 ARF1 ARL13B ARL5A ARL5B ASPH ATE1 ATP9A BCL2 BPNT1 BTAF1 C6orf62 CADM2 CALHM2 CALM2 CBLL1 CCDC144A CELF2
CEP97 CETN3 CHD9 CHML CHSY1 CHTF8 CIAO2A CNN3 CNOT7 COPS8 CORO2B CPD CTBP2 CUL3 CXCL10 CYBRD1 DBNDD2 DCAF16 DCP2 DCTN4 DCUN1D4 DDI2 DERPC DICER1 DMXL2
DOCK5 DSG2 DSTYK EGR1 EIF2AK2 EIF4E EMCN FAM169A FAT1 FGFR1OP2 FRS2 FUT8 FYTTD1 FZD3 GINS2 GJA1 GLUL GPR107 GRPEL2 GTF3C4 GUCY1A1 GXYLT1 HIGD1A ING3 IST1
ITFG1 JUN KDM3A KDM5B KIAA0040 KIF5C KLF9 KLHDC10 KPNA4 LAMC1 LCA5 LMTK2 LOX LUC7L3 M6PR MACIR MAP3K1 MAP3K2 MAP3K21 MAPK1 MAPK14 MATR3 MED13 MEF2C MTG2
MTHFR NEDD4 NEXMIF NKAPD1 NUCKS1 NXPE3 OGA OSBPL8 PABPC4L PAWR PDIK1L PDP1 PEA15 PEX19 POGK POLR2A PPP2R1B PPP2R5C PPTC7 PRELID3B PROSER1 PRRC1 PSMD10 PTP4A2 PTPN4
PTPRF PYGO2 QSER1 RAB23 RACGAP1 RANBP2 RAPH1 RASA2 RIMOC1 RIT1 RNF149 RNF19A RPRD1A RRP1B SAMTOR SFT2D1 SGIP1 SKIL SLC20A1 SLC20A2 SLC25A36 SLC29A3 SLC35F1 SLC39A13 SMARCA1
SOAT1 SON SORT1 SPPL3 SPRY1 SRPK1 SSR2 STRBP SUSD6 SYS1-DBNDD2 TAB2 TAOK1 TENT4B TFB1M THSD4 TM4SF1 TMEM63A TMPO TNRC6B TRAK2 TTC19 UBE2Q1 UNG UQCR10 VTA1
WDR12 WDR33 YIPF4 ZBTB26 ZFC3H1 ZFP91 ZFX ZFY ZNF326 ZNF680 ZNF772 ZNHIT6 ZSCAN22 ZWILCH ZXDB

microRNA: hsa-miR-1911-5p
